# Autoimmune Thyroiditis

Organism: Homo sapiens
Source: Harmonizome dataset DisGeNET Gene-Disease Associations
Set type: disease
Association: gene-disease associations curated from genetic association studies
Measurement: genetic association by data aggregation from genome-wide association and other genetic association studies

An autoimmune disease of endocrine system that involves inflammation located_in thyroid gland caused by the immune system reacting against its own tissues. (Human Disease Ontology, DOID_7188)

Genes (145):
- TNFSF4 (TNF superfamily member 4)
- CALCA (calcitonin related polypeptide alpha)
- CD68 (CD68 molecule)
- PIK3CA (phosphatidylinositol-4,5-bisphosphate 3-kinase catalytic subunit alpha)
- VDR (vitamin D receptor)
- CDX2 (caudal type homeobox 2)
- F9 (coagulation factor IX)
- BRAF (B-Raf proto-oncogene, serine/threonine kinase)
- TNFSF10 (TNF superfamily member 10)
- PIK3CG (phosphatidylinositol-4,5-bisphosphate 3-kinase catalytic subunit gamma)
- SUOX (sulfite oxidase)
- GLUL (glutamate-ammonia ligase)
- SLC5A8 (solute carrier family 5 member 8)
- GAS6 (growth arrest specific 6)
- BCL2 (BCL2 apoptosis regulator)
- CASP3 (caspase 3)
- IFNA13 (interferon alpha 13)
- SMAD3 (SMAD family member 3)
- HLA-DRB1 (major histocompatibility complex, class II, DR beta 1)
- CTLA4 (cytotoxic T-lymphocyte associated protein 4)
- RARG (retinoic acid receptor gamma)
- TPO (thyroid peroxidase)
- CFB (complement factor B)
- ITGB2 (integrin subunit beta 2)
- TERT (telomerase reverse transcriptase)
- FCRL3 (Fc receptor like 3)
- MAGI3 (membrane associated guanylate kinase, WW and PDZ domain containing 3)
- NKD1 (NKD inhibitor of Wnt signaling pathway 1)
- MAPK1 (mitogen-activated protein kinase 1)
- H2AC14 (H2A clustered histone 14)
- CYP21A2 (cytochrome P450 family 21 subfamily A member 2)
- FLNB (filamin B)
- AIRE (autoimmune regulator)
- IL1A (interleukin 1 alpha)
- FNBP1 (formin binding protein 1)
- HLA-A (major histocompatibility complex, class I, A)
- TSHR (thyroid stimulating hormone receptor)
- NCOA4 (nuclear receptor coactivator 4)
- TNF (tumor necrosis factor)
- VIP (vasoactive intestinal peptide)
- TIGIT (T cell immunoreceptor with Ig and ITIM domains)
- IL23R (interleukin 23 receptor)
- IL1B (interleukin 1 beta)
- CD3G (CD3 gamma subunit of T-cell receptor complex)
- IL10 (interleukin 10)
- ATN1 (atrophin 1)
- JAG1 (jagged canonical Notch ligand 1)
- UBE2B (ubiquitin conjugating enzyme E2 B)
- CXCL9 (C-X-C motif chemokine ligand 9)
- CXCL10 (C-X-C motif chemokine ligand 10)
- ADGRL2 (adhesion G protein-coupled receptor L2)
- PTPN22 (protein tyrosine phosphatase non-receptor type 22)
- SMN2 (survival of motor neuron 2, centromeric)
- FOXP3 (forkhead box P3)
- PDLIM7 (PDZ and LIM domain 7)
- CD274 (CD274 molecule)
- IFNA2 (interferon alpha 2)
- NUDT1 (nudix hydrolase 1)
- BCL2L15 (BCL2 like 15)
- RBM45 (RNA binding motif protein 45)
- ETS1 (ETS proto-oncogene 1, transcription factor)
- ATG16L1 (autophagy related 16 like 1)
- ESR2 (estrogen receptor 2)
- CRB1 (crumbs cell polarity complex component 1)
- ANKRD55 (ankyrin repeat domain 55)
- DAG1 (dystroglycan 1)
- TSHB (thyroid stimulating hormone subunit beta)
- LRRK2 (leucine rich repeat kinase 2)
- TG (thyroglobulin)
- CCL2 (C-C motif chemokine ligand 2)
- MT-CO2 (mitochondrially encoded cytochrome c oxidase II)
- CXCL11 (C-X-C motif chemokine ligand 11)
- TNFSF15 (TNF superfamily member 15)
- ADCY7 (adenylate cyclase 7)
- IGF1 (insulin like growth factor 1)
- CD81 (CD81 molecule)
- AFP (alpha fetoprotein)
- WDR11 (WD repeat domain 11)
- SELENOP (selenoprotein P)
- BTG3 (BTG anti-proliferation factor 3)
- GJB1 (gap junction protein beta 1)
- GJA1 (gap junction protein alpha 1)
- HLA-DRB4 (major histocompatibility complex, class II, DR beta 4)
- FLT3LG (fms related receptor tyrosine kinase 3 ligand)
- SLAMF1 (signaling lymphocytic activation molecule family member 1)
- SLC25A27 (solute carrier family 25 member 27)
- LURAP1L (leucine rich adaptor protein 1 like)
- SOAT1 (sterol O-acyltransferase 1)
- CCR5 (C-C motif chemokine receptor 5)
- LTA (lymphotoxin alpha)
- ISG20 (interferon stimulated exonuclease gene 20)
- IL17A (interleukin 17A)
- ZFAT (zinc finger and AT-hook domain containing)
- TAS2R38 (taste 2 receptor member 38)
- SMN1 (survival of motor neuron 1, telomeric)
- IL5 (interleukin 5)
- C3 (complement C3)
- TAP2 (transporter 2, ATP binding cassette subfamily B member)
- GAD1 (glutamate decarboxylase 1)
- PIK3CB (phosphatidylinositol-4,5-bisphosphate 3-kinase catalytic subunit beta)
- IL6 (interleukin 6)
- STAT1 (signal transducer and activator of transcription 1)
- HLA-DQB1 (major histocompatibility complex, class II, DQ beta 1)
- INS (insulin)
- ZMIZ1 (zinc finger MIZ-type containing 1)
- PTCH1 (patched 1)
- ANKRD30A (ankyrin repeat domain 30A)
- BTNL2 (butyrophilin like 2)
- IL2RA (interleukin 2 receptor subunit alpha)
- NT5E (5'-nucleotidase ecto)
- HLA-DPB1 (major histocompatibility complex, class II, DP beta 1)
- ERAP2 (endoplasmic reticulum aminopeptidase 2)
- CARD9 (caspase recruitment domain family member 9)
- HLA-C (major histocompatibility complex, class I, C)
- INS-IGF2 (INS-IGF2 readthrough)
- ERBB2 (erb-b2 receptor tyrosine kinase 2)
- HLA-B (major histocompatibility complex, class I, B)
- ITGAL (integrin subunit alpha L)
- VAV3 (vav guanine nucleotide exchange factor 3)
- GPR35 (G protein-coupled receptor 35)
- HLA-DQA1 (major histocompatibility complex, class II, DQ alpha 1)
- IKZF2 (IKAROS family zinc finger 2)
- FUT2 (fucosyltransferase 2 (H blood group))
- C1orf141 (chromosome 1 open reading frame 141)
- HMGB1 (high mobility group box 1)
- ATXN2L (ataxin 2 like)
- IFNG (interferon gamma)
- TRIM31 (tripartite motif containing 31)
- RARA (retinoic acid receptor alpha)
- AIM2 (absent in melanoma 2)
- IFNA1 (interferon alpha 1)
- PTH (parathyroid hormone)
- GJB2 (gap junction protein beta 2)
- PTGS2 (prostaglandin-endoperoxide synthase 2)
- CCDC6 (coiled-coil domain containing 6)
- EPHB2 (EPH receptor B2)
- PIK3CD (phosphatidylinositol-4,5-bisphosphate 3-kinase catalytic subunit delta)
- RET (ret proto-oncogene)
- BACH2 (BACH transcriptional regulator 2)
- ICAM1 (intercellular adhesion molecule 1)
- LPP (LIM domain containing preferred translocation partner in lipoma)
- FAS (Fas cell surface death receptor)
- TNFRSF25 (TNF receptor superfamily member 25)
- IL4 (interleukin 4)
- MMP9 (matrix metallopeptidase 9)

Link: https://www.disgenet.org/browser/0/1/0/C0920350
